Relations of Homo sapiens C1QBP in curated interaction databases, through Pathway Commons (part 1 of 2)

C1QBP interacts with A2M (IntAct) [PMID 28565870]; AAR2 (BioGRID) [PMID 28515276]; AARS2 (BioGRID) [PMID 34079125]; ABCB7 (BioGRID) [PMID 32877691]; ABHD10 (BioGRID) [PMID 32877691]; ABHD11 (BioGRID) [PMID 27499296]; ACAD9 (BioGRID) [PMID 32877691]; ACADSB (BioGRID) [PMID 32877691]; ACADVL (HPRD) [PMID 16212417]; ACAT1 (BioGRID) [PMID 32877691]; ACOT1 (BioGRID) [PMID 32877691]; ACOT2 (BioGRID) [PMID 32877691]; ACP6 (BioGRID) [PMID 27499296]; ACTB (BioGRID/HPRD) [PMID 16212417, 35831314]; ACTG1 (HPRD) [PMID 16212417]; ACTG2 (HPRD) [PMID 16212417]; ACTN4 (HPRD) [PMID 16212417]; ADCK1 (BioGRID) [PMID 27499296]; ADCK5 (BioGRID) [PMID 27499296]; ADRB2 (BioGRID) [PMID 23798571]; AFG1L (BioGRID) [PMID 27499296]; AFG3L2 (BioGRID) [PMID 32877691]; AGO2 (IntAct) [PMID 17932509]; AHCY (IntAct) [PMID 28877994]; AHCYL1 (BioGRID) [PMID 26344197].
C1QBP interacts with AK4 (BioGRID) [PMID 32877691]; AKAP17A (BioGRID) [PMID 33961781]; AKTIP (BioGRID) [PMID 27512140]; ALAS1 (BioGRID) [PMID 32877691]; ALB (HPRD) [PMID 16212417]; ALDH1B1 (BioGRID) [PMID 32877691]; ALDH1L2 (BioGRID) [PMID 32877691]; ALDH2 (BioGRID) [PMID 32877691]; ALDH4A1 (BioGRID) [PMID 32877691]; ALYREF (IntAct/BioGRID) [PMID 28565870, 30833792, 32877691, 33961781]; ANGEL2 (BioGRID) [PMID 32877691]; ANKRD55 (BioGRID) [PMID 31620119]; ANLN (BioGRID) [PMID 31586073]; ANP32A (BioGRID) [PMID 35831314]; ANP32B (HPRD) [PMID 16212417]; APOA1 (IntAct) [PMID 28565870]; APOA2 (IntAct) [PMID 28565870]; ARG2 (BioGRID) [PMID 32877691]; ARGLU1 (IntAct) [PMID 30698747]; ARIH2 (BioGRID) [PMID 31253590]; ARL5B (BioGRID) [PMID 35844135]; ARMC8 (BioGRID) [PMID 29911972]; ARMCX3 (BioGRID) [PMID 31536960]; ARRB2 (IntAct/BioGRID) [PMID 17620599]; ASS1 (BioGRID) [PMID 35271311].
C1QBP interacts with ASXL1 (BioGRID) [PMID 36180891]; ASXL2 (BioGRID) [PMID 36180891]; ASXL3 (BioGRID) [PMID 36180891]; ATAD3A (BioGRID) [PMID 32877691]; ATG13 (BioGRID) [PMID 25909887]; ATP5F1A (BioGRID) [PMID 27499296, 32877691]; ATP5F1B (IntAct/BioGRID) [PMID 28892042, 32877691]; ATP5F1C (BioGRID) [PMID 32877691]; ATP5F1D (BioGRID) [PMID 32877691]; ATP5IF1 (BioGRID) [PMID 32877691]; ATP5MF-PTCD1 (BioGRID) [PMID 32877691]; ATP5MG (BioGRID) [PMID 32877691]; ATP5PB (BioGRID) [PMID 32877691]; ATP5PD (BioGRID) [PMID 32877691]; ATP5PF (BioGRID) [PMID 32877691]; ATP5PO (BioGRID) [PMID 32877691]; ATPAF1 (BioGRID) [PMID 32877691]; ATXN3 (BioGRID) [PMID 30455355]; AURKAIP1 (IntAct/BioGRID) [PMID 29568061]; AURKB (BioGRID) [PMID 31586073]; BAG1 (BioGRID) [PMID 34428256]; BAP1 (BioGRID) [PMID 34591877, 35446349]; BCS1L (BioGRID) [PMID 32877691]; BEND7 (IntAct/BioGRID) [PMID 26186194, 28514442, 33961781]; BHLHA15 (IntAct/BioGRID) [PMID 28514442, 33961781].
C1QBP interacts with BHLHE23 (BioGRID) [PMID 33961781]; BIRC3 (BioGRID) [PMID 30948266]; BMI1 (IntAct) [PMID 34316702]; BOLA3 (BioGRID) [PMID 27499296]; BRD1 (IntAct/BioGRID) [PMID 27142060]; BRD7 (BioGRID) [PMID 30940648, 32877691]; BTF3 (BioGRID) [PMID 33644029]; BTRC (BioGRID) [PMID 36199071]; BUB1B (IntAct/BioGRID) [PMID 30021884]; C15orf48 (BioGRID) [PMID 27499296]; C1QA (HPRD) [PMID 8195709]; C3 (IntAct) [PMID 28565870]; C4A (IntAct) [PMID 28565870]; C8orf82 (BioGRID) [PMID 32877691]; C9orf78 (BioGRID) [PMID 35241646]; CAND1 (IntAct/BioGRID) [PMID 21145461]; CANX (BioGRID) [PMID 31536960]; CAPNS1 (BioGRID) [PMID 31536960]; CAPZB (BioGRID) [PMID 35271311]; CARS2 (BioGRID) [PMID 32877691]; CBFB (BIND) [PMID 15243141]; CCDC140 (BioGRID) [PMID 33961781]; CCNF (BioGRID) [PMID 36114006]; CD274 (BioGRID) [PMID 32941674]; CDC14B (IntAct/BioGRID) [PMID 27880917].
C1QBP interacts with CDC16 (BioGRID) [PMID 35831314]; CDC42 (BioGRID) [PMID 31871319]; CDH1 (IntAct/BioGRID/HPRD) [PMID 16212417]; CDK13 (IntAct/BioGRID) [PMID 16721827, 18480452, 32877691]; CDK5RAP1 (BioGRID) [PMID 32877691]; CDK7 (BioGRID) [PMID 36042349]; CDKN2A (IntAct/BioGRID) [PMID 17486078, 19049976]; CEBPA (BioGRID) [PMID 21988832]; CENPV (BioGRID) [PMID 32877691]; CEP192 (IntAct) [PMID 35709258]; CFH (BioGRID) [PMID 34943047]; CFTR (IntAct/BioGRID) [PMID 26618866, 36012204]; CHCHD10 (IntAct/BioGRID) [PMID 27499296, 28514442, 33961781]; CHCHD2 (BioGRID) [PMID 27499296, 32877691, 33961781]; CHCHD4 (BioGRID) [PMID 31536960]; CHMP4C (BioGRID) [PMID 31586073]; CHST5 (BioGRID) [PMID 33961781]; CHST8 (IntAct/BioGRID) [PMID 26186194, 28514442, 33961781]; CHTOP (BioGRID) [PMID 33961781]; CISD3 (BioGRID) [PMID 27499296]; CIT (BioGRID) [PMID 31586073]; CLEC16A (BioGRID) [PMID 36538041]; CLEC3A (IntAct/BioGRID) [PMID 28514442, 33961781]; CLPP (BioGRID) [PMID 32877691]; CLPX (BioGRID) [PMID 22904065, 32877691].
C1QBP interacts with CMAS (BioGRID) [PMID 32877691]; COIL (IntAct/BioGRID/HPRD) [PMID 16713569]; COPS5 (IntAct/BioGRID) [PMID 21145461]; COPS6 (IntAct/BioGRID) [PMID 21145461]; COQ10B (BioGRID) [PMID 27499296]; COQ2 (BioGRID) [PMID 27499296]; COQ3 (BioGRID) [PMID 27499296]; COQ5 (BioGRID) [PMID 32877691]; COQ6 (BioGRID) [PMID 27499296]; COQ7 (BioGRID) [PMID 27499296]; COQ8B (BioGRID) [PMID 27499296]; COQ9 (BioGRID) [PMID 27499296]; COX4I1 (BioGRID) [PMID 32877691]; COX5A (BioGRID) [PMID 32877691]; COX6B1 (BioGRID) [PMID 27499296]; COX8A (BioGRID) [PMID 34079125]; CRB1 (IntAct) [PMID 26184334]; CRY1 (IntAct/BioGRID) [PMID 23133559, 25756610]; CS (BioGRID) [PMID 32877691, 34079125]; CTNNA1 (HPRD) [PMID 16212417]; CTNNB1 (BioGRID/HPRD) [PMID 16212417, 35366893]; CTTN (IntAct) [PMID 28877994]; CUL1 (IntAct/BioGRID) [PMID 21145461]; CUL2 (IntAct/BioGRID) [PMID 21145461]; CUL3 (IntAct/BioGRID) [PMID 21145461, 35563538].
C1QBP interacts with CUL4A (IntAct/BioGRID) [PMID 21145461]; CUL4B (IntAct/BioGRID) [PMID 21145461]; CUL5 (IntAct/BioGRID) [PMID 21145461]; CUL7 (BioGRID) [PMID 24711643]; CYB5A (BioGRID) [PMID 31536960]; CYLD (BioGRID) [PMID 27591049]; DAP3 (BioGRID) [PMID 22904065, 32877691]; DARS2 (BioGRID) [PMID 32877691]; DCUN1D1 (IntAct/BioGRID) [PMID 21145461]; DDRGK1 (BioGRID) [PMID 32807901]; DDX21 (IntAct/BioGRID) [PMID 28565870, 32877691, 33961781, 35271311]; DDX28 (IntAct/BioGRID) [PMID 28892042, 32877691]; DDX39A (BioGRID) [PMID 35831314]; DDX50 (BioGRID) [PMID 32877691, 33961781]; DDX54 (BioGRID) [PMID 32877691, 33961781]; DDX6 (IntAct/BioGRID) [PMID 26184334, 35271311]; DHTKD1 (BioGRID) [PMID 32877691]; DHX30 (BioGRID) [PMID 32877691]; DHX57 (BioGRID) [PMID 32877691]; DHX9 (IntAct) [PMID 26184334, 28565870]; DLAT (IntAct/BioGRID) [PMID 26753982, 28892042]; DLD (IntAct) [PMID 28892042]; DLST (IntAct/BioGRID) [PMID 28892042, 32877691]; DNAJB6 (BioGRID) [PMID 33957083]; DNAJC14 (BioGRID) [PMID 33957083].
C1QBP interacts with DNAJC15 (BioGRID) [PMID 33957083]; DNAJC19 (BioGRID) [PMID 33957083]; DNAJC25 (BioGRID) [PMID 33957083]; DNAJC30 (BioGRID) [PMID 33957083]; DNAJC8 (BioGRID) [PMID 33957083]; DNM1L (IntAct) [PMID 30914652]; DOT1L (BioGRID) [PMID 35850772]; DUX4 (IntAct/BioGRID) [PMID 26816005]; DUX4L9 (IntAct/BioGRID) [PMID 26816005]; DUXAP10 (BioGRID) [PMID 33961781]; DVL2 (IntAct/BioGRID) [PMID 26496610]; E4F1 (IntAct/BioGRID) [PMID 28514442, 33961781]; EARS2 (BioGRID) [PMID 32877691]; ECH1 (BioGRID) [PMID 32877691]; ECHS1 (BioGRID) [PMID 32877691]; ECI2 (BioGRID) [PMID 32877691]; ECSIT (BioGRID) [PMID 32877691]; ECT2 (BioGRID) [PMID 31586073]; EDC3 (IntAct) [PMID 26184334]; EEF1D (IntAct/BioGRID) [PMID 28514442]; EFTUD2 (BioGRID) [PMID 28515276]; EIF4ENIF1 (IntAct) [PMID 26184334]; ELAC2 (BioGRID) [PMID 32877691]; EMD (BioGRID) [PMID 17620012]; EP300 (BioGRID) [PMID 33742100].
C1QBP interacts with EPS8L1 (BioGRID) [PMID 33961781]; ERAL1 (IntAct/BioGRID) [PMID 22904065, 28892042, 32877691]; ERBB3 (BioGRID) [PMID 24189400]; ERH (IntAct/BioGRID) [PMID 20360068, 33961781]; ESR1 (BioGRID) [PMID 33731348]; ESR2 (BioGRID) [PMID 29509190]; ETFA (BioGRID) [PMID 32877691]; ETFB (BioGRID) [PMID 32877691]; ETFRF1 (BioGRID) [PMID 27499296]; EXOSC6 (BIND/BioGRID/HPRD) [PMID 15231747]; F12 (IntAct) [PMID 8710908]; F2 (IntAct) [PMID 8900153]; FAM136A (BioGRID) [PMID 27499296]; FAS (BioGRID) [PMID 34917906]; FASTKD2 (IntAct/BioGRID) [PMID 28892042, 32877691]; FASTKD5 (BioGRID) [PMID 32877691]; FAU (BioGRID) [PMID 32877691]; FBL (IntAct/BioGRID/HPRD) [PMID 14583623, 26186194, 28514442, 28565870, 29568061, 32877691 and 1 more]; FBP1 (BioGRID) [PMID 32041737]; FBXO33 (IntAct) [PMID 16797541]; FBXO6 (BioGRID) [PMID 22268729]; FBXW7 (BioGRID) [PMID 36159747]; FECH (BioGRID) [PMID 32877691]; FGA (IntAct) [PMID 28565870]; FGB (IntAct) [PMID 28565870].
C1QBP interacts with FGG (IntAct) [PMID 28565870]; FHIP2B (IntAct) [PMID 34882091]; FLAD1 (BioGRID) [PMID 32877691]; FLG2 (IntAct) [PMID 26184334]; FMC1 (BioGRID) [PMID 27499296]; FMR1 (IntAct/BioGRID) [PMID 29395067, 32525608, 32877691]; FN1 (IntAct/BioGRID) [PMID 19738201]; FOXC1 (IntAct) [PMID 18676636]; FOXD4 (IntAct/BioGRID) [PMID 28514442, 33961781]; FOXE3 (BioGRID) [PMID 33961781]; FOXRED1 (BioGRID) [PMID 25678554]; FXR1 (IntAct/BioGRID) [PMID 21653829, 29395067, 32877691]; FXR2 (IntAct/BioGRID) [PMID 26184334, 29395067, 32877691, 33961781]; FYTTD1 (BioGRID) [PMID 19836239]; FZR1 (BioGRID) [PMID 33306668]; G3BP1 (IntAct) [PMID 26184334]; G3BP2 (IntAct) [PMID 26184334]; GAB1 (BioGRID/HPRD) [PMID 10747014]; GABARAP (IntAct) [PMID 20562859]; GABARAPL1 (IntAct) [PMID 20562859]; GABARAPL2 (IntAct) [PMID 20562859]; GABRA1 (BioGRID) [PMID 36030824]; GABRB1 (HPRD) [PMID 11350968]; GADD45GIP1 (BioGRID) [PMID 32877691]; GAS2L2 (BioGRID) [PMID 33961781].
C1QBP interacts with GATB (BioGRID) [PMID 32877691]; GATC (BioGRID) [PMID 32877691]; GATD3 (BioGRID) [PMID 27499296]; GCDH (BioGRID) [PMID 32877691]; GDF15 (BioGRID) [PMID 33961781]; GFM1 (BioGRID) [PMID 32877691]; GLS (BioGRID) [PMID 32877691]; GLUD1 (BioGRID) [PMID 32877691]; GNAS (IntAct/BioGRID) [PMID 26186194, 28514442, 33961781]; GNL1 (BioGRID) [PMID 32877691]; GNL3 (BioGRID) [PMID 32877691]; GNLY (BioGRID) [PMID 33961781]; GOLT1B (IntAct/BioGRID) [PMID 26496610]; GRK5 (BioGRID) [PMID 22952844]; GRPEL1 (BioGRID) [PMID 32877691]; GRSF1 (BioGRID) [PMID 23473034, 32877691]; GSTP1 (BioGRID) [PMID 35271311]; GTF3C1 (IntAct) [PMID 28565870]; GTF3C2 (IntAct/BioGRID) [PMID 28514442, 28565870, 32877691, 33961781]; GTF3C3 (IntAct) [PMID 28565870]; GTPBP10 (BioGRID) [PMID 32877691]; GTPBP6 (BioGRID) [PMID 32877691]; GUF1 (BioGRID) [PMID 32877691]; H1-1 (BioGRID) [PMID 35831314]; H1-7 (BioGRID) [PMID 33961781].
C1QBP interacts with H2AB1 (BioGRID) [PMID 33961781]; H2AB2 (BioGRID) [PMID 33961781]; H2AB3 (BioGRID) [PMID 33961781]; H2BC10 (BioGRID) [PMID 34079125]; H2BC4 (BioGRID) [PMID 34079125]; H2BC6 (BioGRID) [PMID 34079125]; H2BC7 (BioGRID) [PMID 34079125]; H2BC8 (BioGRID) [PMID 34079125]; H3C1 (IntAct/BioGRID) [PMID 29568061, 33961781]; H3C10 (IntAct/BioGRID) [PMID 29568061, 33961781]; H3C11 (IntAct/BioGRID) [PMID 29568061, 33961781]; H3C12 (IntAct/BioGRID) [PMID 29568061, 33961781]; H3C2 (IntAct/BioGRID) [PMID 29568061, 33961781]; H3C3 (IntAct/BioGRID) [PMID 29568061, 33961781]; H3C4 (IntAct/BioGRID) [PMID 29568061, 33961781]; H3C6 (IntAct/BioGRID) [PMID 29568061, 33961781]; H3C7 (IntAct/BioGRID) [PMID 29568061, 33961781]; H3C8 (IntAct/BioGRID) [PMID 29568061, 33961781]; HABP4 (IntAct/BioGRID/HPRD) [PMID 16455055, 19523114]; HADH (BioGRID) [PMID 32877691]; HADHA (IntAct/BioGRID) [PMID 28892042, 32877691]; HARS2 (BioGRID) [PMID 32877691]; HDAC5 (BioGRID) [PMID 21081666]; HDGF (BioGRID) [PMID 35831314]; HEATR3 (BioGRID) [PMID 35271311].
C1QBP interacts with HEXA (BioGRID) [PMID 31536960]; HEXIM1 (BioGRID) [PMID 29845934]; HIBADH (BioGRID) [PMID 31536960]; HIBCH (BioGRID) [PMID 32877691]; HINT2 (BioGRID) [PMID 32877691]; HMGA1 (BioGRID) [PMID 32877691, 33961781]; HMGA2 (BioGRID) [PMID 33961781]; HMGB1 (IntAct/BioGRID) [PMID 29721183]; HMGB2 (IntAct/BioGRID) [PMID 29721183, 31694235]; HNRNPA1 (IntAct) [PMID 26184334]; HNRNPA2B1 (IntAct) [PMID 26184334]; HNRNPA3 (IntAct) [PMID 26184334]; HNRNPAB (BioGRID) [PMID 32877691]; HNRNPC (IntAct) [PMID 28565870]; HNRNPD (BIND/IntAct/BioGRID) [PMID 15231747]; HNRNPDL (BioGRID) [PMID 32877691]; HNRNPF (IntAct/BioGRID) [PMID 30021884]; HNRNPH1 (IntAct) [PMID 26184334]; HNRNPK (BioGRID) [PMID 35831314]; HNRNPL (BioGRID) [PMID 32877691, 35831314]; HNRNPU (IntAct/BioGRID) [PMID 28565870, 35831314]; HOGA1 (BioGRID) [PMID 27499296]; HP (IntAct) [PMID 28565870]; HPX (IntAct) [PMID 28565870]; HRK (IntAct/HPRD) [PMID 15031724].
C1QBP interacts with HSCB (BioGRID) [PMID 33957083]; HSD17B10 (BioGRID) [PMID 32877691]; HSDL2 (BioGRID) [PMID 32877691]; HSF1 (BioGRID) [PMID 36339263]; HSP90AA1 (HPRD) [PMID 16212417]; HSPA1A (HPRD) [PMID 16212417]; HSPA1B (HPRD) [PMID 16212417]; HSPA5 (IntAct/HPRD) [PMID 16212417, 28892042]; HSPA8 (BioGRID) [PMID 22904065, 32687490]; HSPA9 (IntAct/BioGRID/HPRD) [PMID 16212417, 22904065, 28892042]; HSPD1 (IntAct/BioGRID/HPRD) [PMID 16212417, 22904065, 28892042]; HSPE1 (BioGRID) [PMID 32877691]; HTRA2 (IntAct/BioGRID) [PMID 31617661]; HUWE1 (BioGRID) [PMID 25147182]; IARS2 (BioGRID) [PMID 32877691]; IBA57 (BioGRID) [PMID 32877691]; IDH3A (BioGRID) [PMID 32877691]; IFI16 (IntAct/BioGRID) [PMID 25665578]; IGF2BP3 (BioGRID) [PMID 35271311]; IGHG1 (IntAct) [PMID 28565870]; IGHM (IntAct) [PMID 28565870]; IGKC (IntAct) [PMID 28565870]; IGLC2 (IntAct) [PMID 28565870]; IGLC3 (IntAct) [PMID 28565870]; IKBKB (IntAct) [PMID 14743216].
C1QBP interacts with ILF2 (IntAct) [PMID 28565870]; ILF3 (BioGRID) [PMID 35831314]; IMMP2L (IntAct/BioGRID) [PMID 31617661]; INCENP (BioGRID) [PMID 32877691]; INS (BioGRID) [PMID 32457219]; IQGAP1 (BioGRID) [PMID 35831314]; IRS4 (IntAct) [PMID 28565870]; ISG15 (BioGRID) [PMID 33024031]; ITFG1 (BioGRID) [PMID 25437307]; IVNS1ABP (IntAct) [PMID 26184334]; JPH4 (IntAct/BioGRID) [PMID 28514442, 33961781]; JUN (IntAct) [PMID 25609649]; JUP (BioGRID) [PMID 22863883]; KAT6A (BioGRID) [PMID 36180891]; KCNK3 (IntAct) [PMID 36012204]; KGD4 (BioGRID) [PMID 32877691]; KIF14 (BioGRID) [PMID 31586073]; KIF20A (BioGRID) [PMID 31586073]; KIF23 (BioGRID) [PMID 31586073]; KLF1 (IntAct/BioGRID) [PMID 32296183]; KNG1 (IntAct) [PMID 8710908]; KPNA4 (IntAct) [PMID 33060197]; KRT1 (HPRD) [PMID 16212417]; KRT14 (IntAct) [PMID 28565870]; KRT18 (HPRD) [PMID 16212417].
C1QBP interacts with KRT8 (HPRD) [PMID 16212417]; KRT9 (HPRD) [PMID 16212417]; LACTB (BioGRID) [PMID 27499296, 31536960]; LARP7 (BioGRID) [PMID 29845934]; LARS2 (BioGRID) [PMID 32877691]; LAS1L (IntAct) [PMID 28565870]; LBR (IntAct/BioGRID) [PMID 28565870, 32877691, 35271311]; LETM1 (BioGRID) [PMID 32877691]; LGALS9 (BioGRID) [PMID 31995728]; LLGL2 (IntAct/BioGRID) [PMID 28514442, 33961781]; LMNA (IntAct/BioGRID/HPRD) [PMID 16212417, 29568061, 35831314]; LMNB1 (BioGRID) [PMID 34079125, 35831314]; LONP1 (BioGRID) [PMID 22904065, 32877691]; LRP3 (BioGRID) [PMID 33961781]; LRPPRC (IntAct/BioGRID) [PMID 22904065, 28892042, 32877691]; LRRC17 (BioGRID) [PMID 33961781]; LRRK2 (IntAct/BioGRID) [PMID 31046837]; LSM12 (IntAct) [PMID 26184334]; LSM14A (IntAct/BioGRID) [PMID 26184334, 29510985, 35271311]; LSM14B (IntAct/BioGRID) [PMID 26184334, 35271311]; LSM2 (IntAct) [PMID 26184334]; LUC7L (IntAct/BioGRID) [PMID 26186194, 28514442, 32877691, 33961781]; LUC7L2 (IntAct/BioGRID) [PMID 26186194, 28514442, 32877691, 33961781]; LUC7L3 (BioGRID) [PMID 32877691]; LYPLAL1 (BioGRID) [PMID 32877691].
C1QBP interacts with LYRM1 (BioGRID) [PMID 27499296]; LYRM2 (BioGRID) [PMID 27499296]; LYRM4 (BioGRID) [PMID 27499296, 32877691]; MAGEB10 (IntAct/BioGRID) [PMID 28514442, 33961781]; MAGEB2 (BioGRID) [PMID 33961781]; MAGEB4 (IntAct/BioGRID) [PMID 28514442]; MAGED2 (IntAct/BioGRID) [PMID 23443559, 28514442, 33961781]; MAIP1 (BioGRID) [PMID 27499296]; MALSU1 (IntAct) [PMID 28892042]; MAP1LC3A (IntAct) [PMID 20562859]; MAP1LC3B (IntAct) [PMID 20562859]; MAP3K14 (IntAct) [PMID 14743216]; MAP3K3 (IntAct) [PMID 14743216]; MAPK1 (BioGRID/HPRD) [PMID 11866440]; MAPK3 (BioGRID/HPRD) [PMID 11866440]; MAPT (IntAct) [PMID 32812023, 35063084]; MAST3 (IntAct/BioGRID) [PMID 25852190]; MAVS (IntAct/DIP) [PMID 19164550]; MBD1 (IntAct/BioGRID) [PMID 21653829]; MBD2 (IntAct/BioGRID) [PMID 21653829]; MCAT (IntAct) [PMID 28892042]; MCCC2 (BioGRID) [PMID 27499296]; MCM2 (BioGRID) [PMID 25963833, 35831314]; MCM4 (BioGRID) [PMID 35831314]; MCM6 (BioGRID) [PMID 35831314].
C1QBP interacts with MDH2 (BioGRID) [PMID 32877691]; ME2 (BioGRID) [PMID 32877691]; MEN1 (BioGRID) [PMID 35850772]; MEPCE (BioGRID) [PMID 29845934]; METTL14 (IntAct/BioGRID) [PMID 29507755]; METTL15 (BioGRID) [PMID 32877691]; METTL3 (IntAct/BioGRID) [PMID 29507755]; MGME1 (BioGRID) [PMID 32877691]; MICOS10 (BioGRID) [PMID 22114354]; MIEF1 (IntAct) [PMID 28892042]; MIR1-1 (BioGRID) [PMID 28431233]; MIR1-2 (BioGRID) [PMID 28431233]; MIR106A (BioGRID) [PMID 28431233]; MIR106B (BioGRID) [PMID 28431233]; MIR107 (BioGRID) [PMID 28431233]; MIR10B (BioGRID) [PMID 28431233]; MIR122 (BioGRID) [PMID 28431233]; MIR128-1 (BioGRID) [PMID 28431233]; MIR128-2 (BioGRID) [PMID 28431233]; MIR138-1 (BioGRID) [PMID 28431233]; MIR138-2 (BioGRID) [PMID 28431233]; MIR140 (BioGRID) [PMID 28431233]; MIR141 (BioGRID) [PMID 28431233]; MIR143 (BioGRID) [PMID 28431233]; MIR145 (BioGRID) [PMID 28431233].
C1QBP interacts with MIR155 (BioGRID) [PMID 28431233]; MIR15A (BioGRID) [PMID 28431233]; MIR15B (BioGRID) [PMID 28431233]; MIR16-1 (BioGRID) [PMID 28431233]; MIR16-2 (BioGRID) [PMID 28431233]; MIR17 (BioGRID) [PMID 28431233]; MIR18A (BioGRID) [PMID 28431233]; MIR18B (BioGRID) [PMID 28431233]; MIR199A1 (BioGRID) [PMID 28431233]; MIR199A2 (BioGRID) [PMID 28431233]; MIR19A (BioGRID) [PMID 28431233]; MIR19B1 (BioGRID) [PMID 28431233]; MIR19B2 (BioGRID) [PMID 28431233]; MIR200A (BioGRID) [PMID 28431233]; MIR200B (BioGRID) [PMID 28431233]; MIR200C (BioGRID) [PMID 28431233]; MIR205 (BioGRID) [PMID 28431233]; MIR206 (BioGRID) [PMID 28431233]; MIR20A (BioGRID) [PMID 28431233]; MIR20B (BioGRID) [PMID 28431233]; MIR21 (BioGRID) [PMID 28431233]; MIR214 (BioGRID) [PMID 28431233]; MIR221 (BioGRID) [PMID 28431233]; MIR222 (BioGRID) [PMID 28431233]; MIR25 (BioGRID) [PMID 28431233].
C1QBP interacts with MIR29A (BioGRID) [PMID 28431233]; MIR29B1 (BioGRID) [PMID 28431233]; MIR29B2 (BioGRID) [PMID 28431233]; MIR29C (BioGRID) [PMID 28431233]; MIR31 (BioGRID) [PMID 28431233]; MIR34A (BioGRID) [PMID 28431233]; MIR34B (BioGRID) [PMID 28431233]; MIR34C (BioGRID) [PMID 28431233]; MIR363 (BioGRID) [PMID 28431233]; MIR429 (BioGRID) [PMID 28431233]; MIR451A (BioGRID) [PMID 28431233]; MIR7-2 (BioGRID) [PMID 28431233]; MIR7-3 (BioGRID) [PMID 28431233]; MIR9-1 (BioGRID) [PMID 28431233]; MIR9-2 (BioGRID) [PMID 28431233]; MIR92A1 (BioGRID) [PMID 28431233]; MIR92A2 (BioGRID) [PMID 28431233]; MIR93 (BioGRID) [PMID 28431233]; MIR98 (BioGRID) [PMID 28431233]; MIRLET7A1 (BioGRID) [PMID 28431233]; MIRLET7A2 (BioGRID) [PMID 28431233]; MIRLET7A3 (BioGRID) [PMID 28431233]; MIRLET7B (BioGRID) [PMID 28431233]; MIRLET7C (BioGRID) [PMID 28431233]; MIRLET7D (BioGRID) [PMID 28431233].
C1QBP interacts with MIRLET7E (BioGRID) [PMID 28431233]; MIRLET7F1 (BioGRID) [PMID 28431233]; MIRLET7F2 (BioGRID) [PMID 28431233]; MIRLET7G (BioGRID) [PMID 28431233]; MIRLET7I (BioGRID) [PMID 28431233]; MMAB (BioGRID) [PMID 32877691]; MMP14 (IntAct/BioGRID/HPRD) [PMID 12220632]; MRM3 (IntAct/BioGRID) [PMID 28565870, 28892042, 32877691]; MRPL1 (BioGRID) [PMID 32877691]; MRPL10 (BioGRID) [PMID 32877691]; MRPL12 (BioGRID) [PMID 22904065, 32877691]; MRPL13 (BioGRID) [PMID 32877691]; MRPL15 (BioGRID) [PMID 32877691]; MRPL16 (BioGRID) [PMID 32877691]; MRPL17 (BioGRID) [PMID 32877691]; MRPL18 (BioGRID) [PMID 22904065]; MRPL19 (BioGRID) [PMID 22904065, 32877691]; MRPL2 (BioGRID) [PMID 32877691]; MRPL20 (BioGRID) [PMID 32877691]; MRPL21 (BioGRID) [PMID 22904065, 32877691]; MRPL22 (BioGRID) [PMID 22904065, 32877691]; MRPL23 (BioGRID) [PMID 32877691]; MRPL24 (BioGRID) [PMID 32877691]; MRPL27 (BioGRID) [PMID 32877691]; MRPL28 (BioGRID) [PMID 32877691].